Organism: Rattus norvegicus
Source: Reactome, Enrichment Map gene sets
Note: members projected from human orthologs

Genes (15):
- Jak3 (Janus kinase 3)
- Socs5 (suppressor of cytokine signaling 5)
- Il13ra2 (interleukin 13 receptor subunit alpha 2)
- Stat3 (signal transducer and activator of transcription 3)
- Tyk2 (tyrosine kinase 2)
- Socs1 (suppressor of cytokine signaling 1)
- Jak1 (Janus kinase 1)
- Stat6 (signal transducer and activator of transcription 6)
- Il13 (interleukin 13)
- Hsp90b1 (heat shock protein 90 beta family member 1)
- Jak2 (Janus kinase 2)
- Il4r (interleukin 4 receptor)
- Il13ra1 (interleukin 13 receptor subunit alpha 1)
- Stat1 (signal transducer and activator of transcription 1)
- Il4 (interleukin 4)

Pathway: Interleukin-4 and Interleukin-13 signaling
Identifier: R-RNO-6785807.1
